Organism: Homo sapiens
Source: miEAA, GO Annotations indirect mature

microRNAs (18):
hsa-miR-26b-5p hsa-miR-4659a-3p hsa-miR-331-3p hsa-miR-501-5p hsa-miR-6788-3p hsa-miR-4297 hsa-miR-335-5p hsa-miR-1248 hsa-miR-6785-3p hsa-miR-4659b-3p hsa-miR-615-3p hsa-miR-16-5p hsa-miR-7850-5p hsa-miR-6505-5p hsa-miR-205-5p hsa-miR-4778-3p hsa-miR-6875-3p hsa-miR-5581-5p

microRNA set: GATOR1 complex (GO:1990130)
